# Tall chin

Organism: Homo sapiens
Source: Human Phenotype Ontology gene annotations

Increased vertical distance from the vermillion border of the lower lip to the inferior-most point of the chin.

Genes with this phenotype in their diseases (10):
- APC2 (APC regulator of Wnt signaling pathway 2): Sotos syndrome (ORPHA:821, frequent)
- BORCS8 (BLOC-1 related complex subunit 8): neurodegeneration, infantile-onset, with optic atrophy and brain abnormalities (OMIM:620987, 1/4)
- CHD8 (chromodomain helicase DNA binding protein 8): intellectual developmental disorder with autism and macrocephaly (OMIM:615032, 3/7)
- CILK1 (ciliogenesis associated kinase 1): Cranioectodermal dysplasia 6 (OMIM:621337, 1/1)
- CRELD1 (CRELD disulfide isomerase 1): Jeffries-Lakhani neurodevelopmental syndrome (OMIM:620771, 2/18)
- EIF2S3 (eukaryotic translation initiation factor 2 subunit gamma): MEHMO syndrome (OMIM:300148)
- MYH8 (myosin heavy chain 8): trismus-pseudocamptodactyly syndrome (OMIM:158300, occasional)
- NSD1 (nuclear receptor binding SET domain protein 1): Sotos syndrome (ORPHA:821, frequent)
- OPHN1 (oligophrenin 1): X-linked intellectual disability-cerebellar hypoplasia syndrome (ORPHA:137831, frequent)
- TLK2 (tousled like kinase 2): intellectual developmental disorder, autosomal dominant 57 (OMIM:618050)

Identifier: HP:0400000
Synonyms: Increased height of chin; Increased height of menton region; Long chin; Vertical excess of chin; Vertical hyperplasia of chin
Parent terms: is a Abnormality of the chin
